Organism: Caenorhabditis elegans
Source: WormEnrichr library Phenotypes WormBase 2018
Set type: genes associated with a phenotype

Genes (399):
lin-23, bcas-2, mcm-3AP, bli-3, ran-5, ten-1, F49C12.12, eif-3.B, unc-112, nlp-17, col-97, skr-10, tiar-1, pfd-6, cec-7, hsp-110, chk-1, hmg-1.2, col-155, hmp-2, T02H6.11, gpch-1, cogc-4, sdhb-1, irx-1,
vgln-1, lsm-6, pat-4, vab-10, din-1, spc-1, let-60, dohh-1, sos-1, tbx-33, col-35, icd-1, cdc-42, sbp-1, apr-1, die-1, rsa-1, sand-1, F49B2.6, sptf-3, ceh-13, try-12, F54C9.9, lmn-1, lsm-4,
col-98, gsy-1, pbs-6, ifa-3, F31F4.1, cdc-25.2, unc-98, unc-73, lars-1, psf-3, unc-54, nmy-1, eff-1, grdn-1, nkb-1, unc-45, lin-9, ifd-2, ada-2, col-44, evl-20, vab-19, col-34, gtf-2E1, gtf-2H1,
gei-17, lam-2, W09G12.3, kin-18, sld-2, jun-1, unc-15, col-170, hnd-1, orc-2, pqn-96, hmr-1, col-166, ahcy-1, srd-42, aptf-2, col-154, col-125, sor-1, adsl-1, gls-1, col-3, F23H11.5, noah-1, sop-3,
mrpl-47, col-168, mrg-1, eif-3.F, nhr-23, sma-1, pdi-2, rtfo-1, cdk-2, snu-13, mat-3, lev-11, nduf-6, skr-8, dsh-2, his-25, flh-1, mua-6, cki-1, sec-24.2, hel-1, zyg-9, skr-7, nduf-7, pkc-3,
tln-1, pab-1, elb-1, nst-1, rps-9, lin-13, kars-1, gex-3, nuo-6, mag-1, K04C2.8, T08B2.11, cdk-12, ppfr-4, Y39B6A.25, rps-17, C27D9.1, ifc-1, tyms-1, vps-11, ant-1.3, fars-1, F42A8.1, thoc-2, dlc-1,
scc-2, col-122, kin-10, far-1, col-114, syf-2, pix-1, ham-3, ceh-6, tin-9.2, bus-8, skr-9, col-94, ceh-20, pad-2, gtf-2H2C, dpy-2, emb-4, swsn-9, tlf-1, cir-1, asg-1, his-31, col-157, spv-1,
drl-1, prp-9, bus-24, pfd-1, his-42, set-16, mys-1, htz-1, T04A8.7, pax-3, srpa-72, csc-1, csnk-1, C05C10.5, klp-15, col-169, hlh-2, Y39A1A.22, rpn-9, pfd-2, rpt-4, nob-1, fnta-1, C15A11.2, cye-1,
tads-1, hasp-2, hmg-3, nrf-6, hbl-1, chs-2, col-93, ifb-1, ints-7, dxbp-1, W03C9.5, mlt-7, tac-1, cbp-3, dpy-22, ruvb-1, ceh-32, kbp-1, vps-32.1, M195.2, sdha-1, rog-1, C17B7.4, nap-1, R53.4,
tcer-1, dsh-1, F23B12.4, col-92, ifg-1, myo-3, wbp-11, let-19, let-268, pash-1, C08B11.9, sfa-1, dnsn-1, eya-1, mel-26, vab-1, psf-1, sys-1, rbm-26, gkow-1, F31C3.6, unc-105, unc-53, C27F2.10, mom-2,
pat-9, cdc-37, kin-2, ipgm-1, cyk-4, egl-18, nas-37, mlt-8, his-71, mdt-26, ptp-3, pafo-1, sdc-2, pap-1, egl-27, rme-8, pcyt-1, his-13, rpb-6, dpy-30, xpo-1, zim-3, ulp-1, wdr-62, Y57G11C.31,
T02G5.7, let-607, tsp-15, srz-80, col-139, mrpl-28, let-504, pbrm-1, wve-1, let-502, ZK637.18, tni-1, cdt-1, taf-10, popl-1, eif-3.G, lam-3, K07A12.5, etr-1, glp-1, neg-1, mom-5, unc-87, mrck-1, duox-2,
sqt-3, F33D4.6, tbx-8, hlh-14, spdl-1, exc-5, hmgs-1, vab-7, sex-1, C16D2.1, arp-6, fzy-1, ints-1, Y19D10A.16, F54D12.4, cap-2, cpz-1, ego-1, kin-20, gen-1, cyp-42A1, gex-2, F49C12.11, unc-55, mcm-7,
exos-4.1, mog-1, srv-17, col-167, nhr-25, mex-6, trr-1, cah-4, cel-1, lsy-22, elt-1, par-3, tomm-22, cdl-1, his-9, col-117, unc-97, fln-1, eat-3, nstp-3, clr-1, lin-5, tbcd-1, nduf-11, elpc-2,
gmd-2, mspn-1, nekl-2, let-526, cdk-8, W02H5.16, taf-1, lpr-5, lin-35, bus-8A, Y49E10.21, baf-1, C01B4.6, swsn-7, sox-2, let-721, ani-2, prp-17, leo-1, hlh-1, rab-7, mtm-3, dpy-13, abi-1, tol-1,
aptf-3, imb-2, sun-1, psf-2, spd-1, pmlr-1, vha-5, C13A2.8, nhr-247, zyg-8, swsn-3, cct-4, col-110, F54D5.5, arf-5, mdt-8, lrp-1, tbx-9, twk-31, ints-4, lin-40, ndg-4, nhx-2, nhr-8

Set: organism morphology variant WBPhenotype:0000535
